GO term: L-cystine transmembrane transport from lysosomal lumen to cytosol
Species: Caenorhabditis elegans
Database: Gene Ontology annotations
Description: The directed movement of L-cystine from the lysosomal lumen across the lysosomal membrane and into the cytosol.
Identifier: GO:1904919
Synonyms: transmembrane L-cystine transport from lysosomal lumen to cytosol
Parent terms: is a L-cystine transport; is a neutral amino acid transmembrane export from vacuole; is a transmembrane transport from lysosomal lumen to cytosol; is a L-alpha-amino acid transmembrane transport
Aspect: biological process
Evidence codes: IEA electronic annotation; IMP mutant phenotype

Genes annotated directly (1):
- ctns-1 (Cystinosin homolog): involved in, IMP (occurs in lysosome) PMID:22822152; IEA
